Organism: Homo sapiens
Source: DSigDB
Evidence: ChEMBL activity

Targets (1):
- TERT (telomerase reverse transcriptase)

Compound: Telomestatin
